Disease: alcohol-associated liver disease
Species: Xenopus laevis
Database: Alliance of Genome Resources disease annotations
Description: A liver disease resulting from excessive alcohol intake.
Identifier: DOID:0070658
Synonyms: alcoholic liver disease; alcoholic liver diseases; alcohol-related liver disease
Parent terms: is a liver disease; is a Alcohol-Related Disorders
Child terms with annotated genes: metabolic dysfunction and alcohol associated liver disease (13); alcoholic hepatitis (18); alcoholic liver cirrhosis (36)
Evidence codes: IEA electronic annotation

Associated genes (26):
- gstm1.S (glutathione S-transferase mu 1 S homeolog): implicated via orthology, IEA based on GSTM1 (Hsa)
- vegfa.L (vascular endothelial growth factor A L homeolog): marker via orthology, IEA based on VEGFA (Hsa)
- nfe2l2.L (NFE2 like bZIP transcription factor 2 L homeolog): implicated via orthology, IEA based on NFE2L2 (Hsa)
- ctla4.S (cytotoxic T-lymphocyte associated protein 4 S homeolog): implicated via orthology, IEA based on CTLA4 (Hsa)
- cyp3a4.2.L (cytochrome P450 family 3 subfamily A member 4, gene 2 L homeolog): implicated via orthology, IEA based on CYP3A4 (Hsa)
- sqstm1.L (sequestosome 1 L homeolog): marker via orthology, IEA based on SQSTM1 (Hsa)
- myc.L (MYC proto-oncogene, bHLH transcription factor L homeolog): marker via orthology, IEA based on MYC (Hsa)
- ctla4.L (cytotoxic T-lymphocyte associated protein 4 L homeolog): implicated via orthology, IEA based on CTLA4 (Hsa)
- myc.S (MYC proto-oncogene, bHLH transcription factor S homeolog): marker via orthology, IEA based on MYC (Hsa)
- nedd8.S (neural precursor cell expressed, developmentally down-regulated 8 S homeolog): marker via orthology, IEA based on NEDD8 (Hsa)
- nedd8.L (neural precursor cell expressed, developmentally down-regulated 8 L homeolog): marker via orthology, IEA based on NEDD8 (Hsa)
- cyp2k4.4.L (cytochrome P450 family 2 subfamily k member 4 gene 4 L homeolog): marker via orthology, IEA based on CYP2E1 (Hsa)
- vegfa.S (vascular endothelial growth factor A S homeolog): marker via orthology, IEA based on VEGFA (Hsa)
- gstt1.L (glutathione S-transferase theta 1 L homeolog): implicated via orthology, IEA based on GSTT1 (Hsa)
- keap1.S (kelch like ECH associated protein 1 S homeolog): marker via orthology, IEA based on KEAP1 (Hsa)
- cyp3a4.L (cytochrome P450 family 3 subfamily A member 4, gene 1 L homeolog): implicated via orthology, IEA based on CYP3A4 (Hsa)
- mtor.L (mechanistic target of rapamycin kinase L homeolog): marker via orthology, IEA based on MTOR (Hsa)
- nfe2l2.S (NFE2 like bZIP transcription factor 2 S homeolog): implicated via orthology, IEA based on NFE2L2 (Hsa)
- ace.L (angiotensin I converting enzyme L homeolog): marker via orthology, IEA based on ACE (Hsa) | implicated via orthology, IEA based on ACE (Hsa)
- fas.S (Fas cell surface death receptor S homeolog): marker via orthology, IEA based on FAS (Hsa)
- gdnf.S (glial cell derived neurotrophic factor S homeolog): marker via orthology, IEA based on GDNF (Hsa)
- aldh2.L (aaldehyde dehydrogenase 2 family member L homeolog): implicated via orthology, IEA based on ALDH2 (Hsa)
- gdnf.L (glial cell derived neurotrophic factor L homeolog): marker via orthology, IEA based on GDNF (Hsa)
- keap1.L (kelch like ECH associated protein 1 L homeolog): marker via orthology, IEA based on KEAP1 (Hsa)
- sod1.S (superoxide dismutase 1 S homeolog): implicated via orthology, IEA based on SOD1 (Hsa)
- sod1.L (superoxide dismutase 1 L homeolog): implicated via orthology, IEA based on SOD1 (Hsa)

Further genes annotated to more specific terms (61):
- cnp.S (2',3'-cyclic nucleotide 3' phosphodiesterase S homeolog)
- crp.L (C-reactive protein, pentraxin-related L homeolog)
- lep.L (leptin L homeolog)
- arrb2.S (arrestin beta 2 S homeolog)
- agt.S (angiotensinogen S homeolog)
- serpine1.S (serpin peptidase inhibitor, clade E (nexin, plasminogen activator inhibitor type 1), member 1 S homeolog)
- col1a1.S (collagen, type I, alpha 1 S homeolog)
- cnp.L (2',3'-cyclic nucleotide 3' phosphodiesterase L homeolog)
- crp.2.S (C-reactive protein, pentraxin-related, gene 2 S homeolog)
- jak2.L (Janus kinase 2 (a protein tyrosine kinase) L homeolog)
- mthfr.L (methylenetetrahydrofolate reductase (NAD(P)H) L homeolog)
- nr1d1.S (nuclear receptor subfamily 1 group D member 1 S homeolog)
- adra2a.L (adrenoceptor alpha 2A L homeolog)
- ahr.L (aryl hydrocarbon receptor L homeolog)
- agt.L (angiotensinogen L homeolog)
- c3.S (complement C3 S homeolog)
- foxo1.S (forkhead box O1 S homeolog)
- il18.S (interleukin 18 gene 1 S homeolog)
- alb.S (albumin S homeolog)
- crp.2.L (C-reactive protein, pentraxin-related, gene 2 L homeolog)
- fabp2.L (fatty acid binding protein 2 L homeolog)
- c3.L (complement C3 L homeolog)
- ahr.S (aryl hydrocarbon receptor S homeolog)
- serpine1.L (serpin peptidase inhibitor, clade E (nexin, plasminogen activator inhibitor type 1), member 1 L homeolog)
- ldlr.L (low density lipoprotein receptor L homeolog)
- sod2.L (superoxide dismutase 2 L homeolog)
- il6.S (interleukin 6 S homeolog)
- adra2a.S (adrenoceptor alpha 2A S homeolog)
- akt1.L (AKT serine/threonine kinase 1 L homeolog)
- il6.L (interleukin 6 L homeolog)
- arrb2.L (arrestin beta 2 L homeolog)
- adipoq.L (adiponectin, C1Q and collagen domain containing L homeolog)
- gabrg2.S (gamma-aminobutyric acid (GABA) A receptor, gamma 2 S homeolog)
- jak2.S (Janus kinase 2 (a protein tyrosine kinase) S homeolog)
- il18.L (interleukin 18 gene 1 L homeolog)
- sod2.S (superoxide dismutase 2 S homeolog)
- fabp2.S (fatty acid binding protein 2 S homeolog)
- foxo1.L (forkhead box O1 L homeolog)
- tlr2.S (toll like receptor 2 S homeolog)
- serpinf1.L (serpin peptidase inhibitor, clade F (alpha-2 antiplasmin, pigment epithelium derived factor), member 1 L homeolog)
- ddr1.S (discoidin domain receptor tyrosine kinase 1 S homeolog)
- lep.S (leptin S homeolog)
- alb.L (albumin L homeolog)
- nr1d1.L (nuclear receptor subfamily 1 group D member 1 L homeolog)
- crp.4.L (C-reactive protein, pentraxin-related, gene 4 L homeolog)
- tlr9.L (toll like receptor 9 L homeolog)
- akt1.S (AKT serine/threonine kinase 1 S homeolog)
- vwf.L (von Willebrand factor L homeolog)
- adipoq.S (adiponectin, C1Q and collagen domain containing S homeolog)
- tg.L (thyroglobulin L homeolog)
- tnf.S (tumor necrosis factor S homeolog)
- mthfr.S (methylenetetrahydrofolate reductase (NAD(P)H) S homeolog)
- sell.S (selectin L S homeolog)
- nqo1.L (NAD(P)H dehydrogenase, quinone 1 L homeolog)
- sell.L (selectin L L homeolog)
- gabrg2.L (gamma-aminobutyric acid (GABA) A receptor, gamma 2 L homeolog)
- ddr1.L (discoidin domain receptor tyrosine kinase 1 L homeolog)
- tnf.L (tumor necrosis factor L homeolog)
- tlr2.L (toll like receptor 2 L homeolog)
- col1a1.L (collagen, type I, alpha 1 L homeolog)
- ldlr.S (low density lipoprotein receptor S homeolog)
